# Signaling: PKD

Organism: Caenorhabditis elegans
Source: WormCat

Genes (4):
dkf-1, dkf-2, F48G7.10, R12G8.1
